GO term: Rac protein signal transduction
Species: Gallus gallus
Database: Gene Ontology annotations
Description: An intracellular signaling cassette in which a small monomeric GTPase of the Rac subfamily relays a signal.
Identifier: GO:0016601
Synonyms: Rac mediated signal transduction
Parent terms: is a small GTPase-mediated signal transduction
Aspect: biological process
Evidence codes: IBA biological aspect of ancestor; IEA electronic annotation

Genes annotated directly (3):
- GARRE1 (granule associated Rac and RHOG effector 1): involved in, IBA; IEA
- NISCH (nischarin): involved in, IBA
- RAC1 (ras-related C3 botulinum toxin substrate 1 (rho family, small GTP binding protein Rac1)): involved in, IBA; IEA

Genes annotated directly: involved in, IEA (6):
NCKAP1, DOCK7, ELMO1, FARP1, CYFIP1, DOCK5
